microRNA set: CYP4A11
Species: Homo sapiens
Database: miEAA, miRTarBase mature

microRNAs (39):
hsa-miR-1270 hsa-miR-1293 hsa-miR-211-3p hsa-miR-26b-5p hsa-miR-3127-5p hsa-miR-3154 hsa-miR-3185 hsa-miR-363-5p hsa-miR-3665 hsa-miR-4270 hsa-miR-4441 hsa-miR-4483 hsa-miR-4514 hsa-miR-4683 hsa-miR-4690-5p hsa-miR-4692 hsa-miR-4736 hsa-miR-4747-5p hsa-miR-4781-3p hsa-miR-506-5p hsa-miR-5196-5p hsa-miR-541-3p hsa-miR-6134 hsa-miR-620 hsa-miR-654-5p
hsa-miR-6745 hsa-miR-6748-5p hsa-miR-6754-5p hsa-miR-6756-5p hsa-miR-6757-5p hsa-miR-6766-5p hsa-miR-6769a-5p hsa-miR-6769b-5p hsa-miR-6808-5p hsa-miR-6880-5p hsa-miR-6893-5p hsa-miR-7515 hsa-miR-940 hsa-miR-9500
